# ZNF789 (zinc finger protein 789)

Organism: Homo sapiens
Source: ChEA3 tissue library, innate immunity
Content: genes co-expressed with the factor in samples of this tissue

Co-expressed genes (300):
RSKR, HCAR1, NUDT17, SUZ12P1, DLEU1, ZNF839, SLC7A6, NUP42, ZNF551, SGO1, RAD51D, STAG3L3, CD1C, GHRL, SLC36A2, THUMPD2, MTO1, SERHL2, ERVMER34-1, ZNF321P, CTC-281F24.3, DTWD1, PPHLN1, ASPA, RBL1,
PDE6A, EP400P1, AIRIM, MCCC1, MCM8, IL18R1, PTGES3L, VAMP1, RNF125, NFATC2IP, ZNF439, MPHOSPH9, ZNF850, ANKRD44, IL16, STAG3L2, ANAPC5, SPNS3, TAMM41, ZGRF1, ZMYND8, RIPPLY3, PPM1J, MRPS17P1, KNTC1,
PANO1, ZNF225, RPS3A, MRE11, C8orf44, CDC20B, FABP2, STMND1, BDH1, HERC2P10, EYS, DNAJC22, VSX1, ZNF169, POLR1G, AC007326.1, ARHGAP9, SKA1, ZNF799, MIS18BP1, GEN1, PTCD3, OFD1, CCDC198, EFCAB3,
C6orf141, LIMD1, NUP43, PIGL, RP11-252A24.2, CEACAM22P, WDFY2, SFXN2, SEPTIN6, MTFMT, TMEM156, PRR11, KDM5A, RPH3AL, CHP2, NOP2, HSD17B2, AP4B1, DDX27, XRCC2, LRRC34, BCO2, C2orf81, ZNF556, ZNF726,
GAB3, ELMO1, TPTE2P6, TARBP1, SMIM31, GVQW1, ZNF680, SPC25, DENND1C, TMEM213, ARL5C, MRI1, METTL17, CASP2, RBBP7, ZNF37A, KIR3DX1, IRF8, PCBD2, WDR62, CTD-2026D20.3, AC006014.8, RP11-44D5.1, ZRANB3, POLE,
HEMK1, NANOG, RP11-364B6.2, BRI3BP, AFMID, ZNF724, PPP1R13L, SCNN1A, SLFN13, C21orf58, RPL4, ACER1, TMEM221, TMEM183A, ADGRD2, NUP210, CNOT8, CLDN15, USP10, CACNB4, COX6B2, ZNF814, SHQ1, NLRP2, FHIP1A,
CAPS, OLA1P3, LRRC36, DAPK2, AC141586.5, LGSN, PARN, SLC25A45, SLC6A14, SEC14L6, USHBP1, SLC14A2, ZNF41, RPSAP36, PRR29, RP11-551L14.4, ZNF736, MYCBP, RP11-467J12.4, RAD51C, RHBG, POLB, SCN7A, CCDC125, TFAP4,
CASP14, FAM111B, KCNMB2, MMS22L, FSD2, STIL, CDHR4, CDH15, DHODH, PRR19, TFR2, PUS7L, EPS15P1, CCDC18, IGKJ1, INTS8, PLEKHH1, ZNF490, LY9, TSEN2, RPL3, HYKK, EXOG, GOT2P2, PDP2,
LINC02898, NFATC2, GIPR, SUGP2, IQCC, GTF3C2, C1orf167, SACK1F, TRMT10B, TDRD1, THEM4, ELF3, TRMT2B, PIK3CD, ATP1A4, DDX50P1, PCDHGA8, KLHDC4, CCDC66, SEPTIN14, RPS6, SLC35H1, BUD23, RDH13, NFATC3,
ACSF3, RSPH10B, PROSER3, MARS1, ANKLE1, KCTD19, INTS10, GABPB2, RPL6, TDP1, INPP5D, ABCA9, FER1L5, HMGB1P39, INGX, CYP2W1, BCL7A, RPS24P17, ZNF16, GALR1, TMEM116, ATG10, CLEC3A, DRC8, RPL10P14,
ENPP6, ANKS4B, RP11-504P24.3, ZNF175, MRPL48, IKZF1, TERB1, LRRC74B, RP11-366M4.11, RDH16, TAF8, ZYG11A, USP9YP3, ZNF273, LINC00680, GTF2IP7, MYH7B, RP11-644F5.10, MTF2, RPL7, HSPE1P10, LTK, BCL2L15, MALL, GNG7,
ZNF716, ADAT2, LSM8, AACS, ZNF493, GOLGA2P5, SLC38A1, CIITA, SYNE4, USP45, SPDYE2B, CTC-539A10.7, CYB5R5, TPD52, CAT, AL132640.1, BRCA1, MAP4K1, PPIP5K1, SCAF11, PGAM5, NRIP2, SCART1, LDHBP1, GINS1
